Relations of Homo sapiens NUAK1 in curated interaction databases, through Pathway Commons

NUAK1 interacts with AKAP11 (IntAct/BioGRID) [PMID 32707033]; AP3D1 (IntAct/BioGRID) [PMID 32707033]; APP (BioGRID) [PMID 21832049]; ATAD3B (IntAct/BioGRID) [PMID 32707033]; BTRC (IntAct/BioGRID) [PMID 24785407, 28514442, 32707033, 33961781]; CASP6 (HPRD) [PMID 15273717]; CKAP5 (IntAct/BioGRID) [PMID 32707033]; CPSF4 (IntAct/BioGRID) [PMID 32707033]; CUL1 (BioGRID) [PMID 24785407]; DDX1 (IntAct/BioGRID) [PMID 32707033]; DDX23 (IntAct/BioGRID) [PMID 32707033]; DKC1 (IntAct/BioGRID) [PMID 32707033]; DOCK1 (BioGRID) [PMID 33961781]; EIF3A (IntAct/BioGRID) [PMID 32707033]; EIF3E (IntAct/BioGRID) [PMID 32707033]; EIF3F (IntAct/BioGRID) [PMID 32707033]; EIF3L (IntAct/BioGRID) [PMID 32707033]; ELAVL1 (BioGRID) [PMID 19322201]; ELMO1 (BioGRID) [PMID 33961781]; ELMO2 (BioGRID) [PMID 33961781]; EPB41L3 (IntAct/BioGRID) [PMID 32707033]; ESR1 (IntAct/BioGRID) [PMID 34591612]; FBXO25 (BioGRID) [PMID 23940030]; FBXW11 (IntAct/BioGRID) [PMID 24785407, 28514442, 32707033, 33961781]; FYN (IntAct) [PMID 31413325].
NUAK1 interacts with HNF4A (BIND) [PMID 14988562]; HSPA1A (HPRD) [PMID 16306228]; HSPA1B (HPRD) [PMID 16306228]; HSPA5 (BioGRID) [PMID 36736316]; HSPA8 (BioGRID) [PMID 36736316]; IGHA2 (IntAct) [PMID 17353931]; INCENP (BioGRID) [PMID 36736316]; KIF23 (IntAct/BioGRID) [PMID 32707033]; KIF5B (IntAct/BioGRID) [PMID 32707033]; KRT77 (BioGRID) [PMID 17353931]; LATS1 (IntAct/BioGRID) [PMID 19927127]; LRRC59 (IntAct/BioGRID) [PMID 32707033]; LSM14A (IntAct/BioGRID) [PMID 32707033]; MARK4 (HPRD) [PMID 18254724]; MCM2 (IntAct/BioGRID) [PMID 32707033]; MCM3 (IntAct/BioGRID) [PMID 32707033]; MCM7 (IntAct/BioGRID) [PMID 32707033]; MKI67 (IntAct/BioGRID) [PMID 32707033]; MPRIP (IntAct/BioGRID) [PMID 32707033]; MRPL14 (IntAct/BioGRID) [PMID 32707033]; MRPL38 (IntAct/BioGRID) [PMID 32707033]; NDUFA9 (IntAct/BioGRID) [PMID 32707033]; NDUFB11 (IntAct/BioGRID) [PMID 32707033]; PAF1 (IntAct/BioGRID) [PMID 32707033]; PLK1 (BioGRID) [PMID 24785407].
NUAK1 interacts with PNN (IntAct/BioGRID) [PMID 32707033]; POLDIP3 (IntAct/BioGRID) [PMID 32707033]; PPIB (BioGRID) [PMID 17353931]; PPP1CB (IntAct/BioGRID) [PMID 24785407, 32707033]; PPP1CC (BioGRID) [PMID 23080069]; PPP1R10 (IntAct/BioGRID) [PMID 32707033]; PPP1R12A (IntAct/BioGRID) [PMID 24785407, 32707033]; PPP1R12B (IntAct/BioGRID) [PMID 24785407, 32707033]; PPP1R12C (IntAct/BioGRID) [PMID 24785407, 32707033]; PPP2R1A (BioGRID) [PMID 36736316]; PRB3 (IntAct/BioGRID) [PMID 32707033]; PRKAA1 (BioGRID) [PMID 16306228]; PRKACA (IntAct/BioGRID) [PMID 32707033]; PRKACB (IntAct/BioGRID) [PMID 32707033]; PRKAR1A (IntAct/BioGRID) [PMID 17353931, 32707033]; PRKAR1B (IntAct/BioGRID) [PMID 32707033]; PRP4K (IntAct/BioGRID) [PMID 32707033]; PRPF4 (IntAct/BioGRID) [PMID 32707033]; PRPSAP1 (IntAct/BioGRID) [PMID 17353931]; PRRC2B (IntAct/BioGRID) [PMID 32707033]; RAB3IP (BioGRID) [PMID 33961781]; RAI14 (IntAct/BioGRID) [PMID 32707033]; RASSF2 (BioGRID) [PMID 36736316]; S100A8 (IntAct/BioGRID) [PMID 17353931]; S100A9 (IntAct/BioGRID) [PMID 17353931].
NUAK1 interacts with SKP1 (BioGRID) [PMID 24785407]; SON (IntAct/BioGRID) [PMID 32707033]; SPECC1L (IntAct/BioGRID) [PMID 32707033]; SRRM2 (IntAct/BioGRID) [PMID 25852190, 32707033]; STK11 (IntAct) [PMID 21317932]; TMEM102 (BioGRID) [PMID 33961781]; TMEM201 (IntAct/BioGRID) [PMID 32707033]; TNIP2 (BioGRID) [PMID 27609421]; TOP3B (BioGRID) [PMID 35748872]; TP53 (IntAct/BioGRID) [PMID 21317932]; TRIOBP (IntAct/BioGRID) [PMID 32707033]; TSR1 (IntAct/BioGRID) [PMID 32707033]; UBAP2L (IntAct/BioGRID) [PMID 32707033]; UBR5 (IntAct/BioGRID) [PMID 32707033]; USP9X (IntAct/BioGRID/HPRD) [PMID 16306228, 18254724, 24785407, 32707033]; VIRMA (BioGRID) [PMID 29507755]; WDR26 (IntAct/BioGRID) [PMID 32707033]; WDR6 (IntAct/BioGRID) [PMID 32707033]; YTHDC1 (BioGRID) [PMID 34048709]; YWHAB (IntAct/BioGRID) [PMID 32707033]; YWHAE (BioGRID) [PMID 36736316]; YWHAG (BioGRID) [PMID 36736316]; YWHAH (IntAct/BioGRID) [PMID 32707033, 36736316]; ZC3H18 (IntAct/BioGRID) [PMID 32707033]; ZSWIM8 (IntAct/BioGRID) [PMID 32707033].